GO term: glycerol kinase activity
Species: Homo sapiens
Database: Gene Ontology annotations
Description: Catalysis of the reaction: ATP + glycerol = sn-glycerol 3-phosphate + ADP + 2 H+.
Identifier: GO:0004370
Parent terms: is a kinase activity; is a phosphotransferase activity, alcohol group as acceptor
Aspect: molecular function
Evidence codes: EXP inferred from experiment; IBA biological aspect of ancestor; IDA direct assay; IEA electronic annotation; IMP mutant phenotype; ISS sequence or structural similarity; NAS non-traceable author statement; TAS traceable author statement

Genes annotated directly (4):
- GK (glycerol kinase): enables, EXP PMID:15845384; IDA PMID:15845384; IDA PMID:37021775; NAS PMID:8401584; 4 more
- GK2 (glycerol kinase 2): enables, NAS PMID:7987308; IEA; IBA
- GK3 (glycerol kinase 3): enables, NAS PMID:7987308; IEA; IBA
- GK5 (glycerol kinase 5): enables, IEA; ISS; IBA
